transmission
Homo sapiens, Harmonizome dataset Phosphosite Textmining Biological Term Annotations

Set type: biological term
Association: protein-biological term associations by occurrence of biological term in abstracts of publications describing phosphosite on protein
Measurement: association by text-mining

Genes (138):
- ADD2 (adducin 2)
- AKAP13 (A-kinase anchoring protein 13)
- AKT1 (AKT serine/threonine kinase 1)
- ARHGEF7 (Rho guanine nucleotide exchange factor 7)
- BRAF (B-Raf proto-oncogene, serine/threonine kinase)
- BRSK1 (BR serine/threonine kinase 1)
- CABP4 (calcium binding protein 4)
- CACNA1B (calcium voltage-gated channel subunit alpha1 B)
- CACNG2 (calcium voltage-gated channel auxiliary subunit gamma 2)
- CAMK2A (calcium/calmodulin dependent protein kinase II alpha)
- CAMK2B (calcium/calmodulin dependent protein kinase II beta)
- CAMK4 (calcium/calmodulin dependent protein kinase IV)
- CDK1 (cyclin dependent kinase 1)
- CDX2 (caudal type homeobox 2)
- CHEK2 (checkpoint kinase 2)
- CPEB1 (cytoplasmic polyadenylation element binding protein 1)
- CREB1 (cAMP responsive element binding protein 1)
- CTNNB1 (catenin beta 1)
- CTNND2 (catenin delta 2)
- DAB1 (DAB adaptor protein 1)
- DBI (diazepam binding inhibitor, acyl-CoA binding protein)
- DBN1 (drebrin 1)
- DLG1 (discs large MAGUK scaffold protein 1)
- DLG2 (discs large MAGUK scaffold protein 2)
- DLG4 (discs large MAGUK scaffold protein 4)
- DNM1 (dynamin 1)
- DRD3 (dopamine receptor D3)
- DUSP8 (dual specificity phosphatase 8)
- EEF2 (eukaryotic translation elongation factor 2)
- EGFR (epidermal growth factor receptor)
- EIF4EBP1 (eukaryotic translation initiation factor 4E binding protein 1)
- EIF4EBP2 (eukaryotic translation initiation factor 4E binding protein 2)
- ELK1 (ETS transcription factor ELK1)
- EPHA4 (EPH receptor A4)
- EPHB2 (EPH receptor B2)
- FHIT (fragile histidine triad diadenosine triphosphatase)
- GABRB1 (gamma-aminobutyric acid type A receptor subunit beta1)
- GABRB2 (gamma-aminobutyric acid type A receptor subunit beta2)
- GDI1 (GDP dissociation inhibitor 1)
- GJD2 (gap junction protein delta 2)
- GLRA3 (glycine receptor alpha 3)
- GLRB (glycine receptor beta)
- GPHN (gephyrin)
- GPI (glucose-6-phosphate isomerase)
- GRIA1 (glutamate ionotropic receptor AMPA type subunit 1)
- GRIA2 (glutamate ionotropic receptor AMPA type subunit 2)
- GRIA3 (glutamate ionotropic receptor AMPA type subunit 3)
- GRIA4 (glutamate ionotropic receptor AMPA type subunit 4)
- GRID2 (glutamate ionotropic receptor delta type subunit 2)
- GRIK1 (glutamate ionotropic receptor kainate type subunit 1)
- GRIK2 (glutamate ionotropic receptor kainate type subunit 2)
- GRIN1 (glutamate ionotropic receptor NMDA type subunit 1)
- GRIN2A (glutamate ionotropic receptor NMDA type subunit 2A)
- GRIN2B (glutamate ionotropic receptor NMDA type subunit 2B)
- GRIP1 (glutamate receptor interacting protein 1)
- GRM1 (glutamate metabotropic receptor 1)
- GRM2 (glutamate metabotropic receptor 2)
- GRM7 (glutamate metabotropic receptor 7)
- GSK3B (glycogen synthase kinase 3 beta)
- HES1 (hes family bHLH transcription factor 1)
- ICAM1 (intercellular adhesion molecule 1)
- INSR (insulin receptor)
- IRS1 (insulin receptor substrate 1)
- KALRN (kalirin RhoGEF kinase)
- KCNA2 (potassium voltage-gated channel subfamily A member 2)
- KCNA4 (potassium voltage-gated channel subfamily A member 4)
- KCNJ3 (potassium inwardly rectifying channel subfamily J member 3)
- KCNJ5 (potassium inwardly rectifying channel subfamily J member 5)
- KCNK2 (potassium two pore domain channel subfamily K member 2)
- KRAS (KRas proto-oncogene, GTPase)
- KRT8 (keratin 8)
- LEPR (leptin receptor)
- LIME1 (Lck interacting transmembrane adaptor 1)
- LRP6 (LDL receptor related protein 6)
- MAP2K1 (mitogen-activated protein kinase kinase 1)
- MAP3K5 (mitogen-activated protein kinase kinase kinase 5)
- MAP3K6 (mitogen-activated protein kinase kinase kinase 6)
- MAPK1 (mitogen-activated protein kinase 1)
- MAPK14 (mitogen-activated protein kinase 14)
- MAPK3 (mitogen-activated protein kinase 3)
- MAPK8 (mitogen-activated protein kinase 8)
- MAPT (microtubule associated protein tau)
- MECP2 (methyl-CpG binding protein 2)
- MET (MET proto-oncogene, receptor tyrosine kinase)
- MTOR (mechanistic target of rapamycin kinase)
- MYL12B (myosin light chain 12B)
- NCAM1 (neural cell adhesion molecule 1)
- NGEF (neuronal guanine nucleotide exchange factor)
- NOS1 (nitric oxide synthase 1)
- NTRK1 (neurotrophic receptor tyrosine kinase 1)
- NTRK2 (neurotrophic receptor tyrosine kinase 2)
- OPRK1 (opioid receptor kappa 1)
- PACSIN1 (protein kinase C and casein kinase substrate in neurons 1)
- PDC (phosducin)
- PICK1 (protein interacting with PRKCA 1)
- PIK3R1 (phosphoinositide-3-kinase regulatory subunit 1)
- PLCG1 (phospholipase C gamma 1)
- PLN (phospholamban)
- POLR2A (RNA polymerase II subunit A)
- PPP1R14A (protein phosphatase 1 regulatory inhibitor subunit 14A)
- PPP1R1B (protein phosphatase 1 regulatory inhibitor subunit 1B)
- PPP1R2 (protein phosphatase 1 regulatory inhibitor subunit 2)
- PPP1R9B (protein phosphatase 1 regulatory subunit 9B)
- PPP2CA (protein phosphatase 2 catalytic subunit alpha)
- PRKCA (protein kinase C alpha)
- PRKCB (protein kinase C beta)
- PRKD1 (protein kinase D1)
- PRKRA (protein activator of interferon induced protein kinase EIF2AK2)
- PTPRT (protein tyrosine phosphatase receptor type T)
- RAF1 (Raf-1 proto-oncogene, serine/threonine kinase)
- RELA (RELA proto-oncogene, NF-kB subunit)
- RET (ret proto-oncogene)
- RIMS1 (regulating synaptic membrane exocytosis 1)
- RPH3A (rabphilin 3A)
- RPS6KA1 (ribosomal protein S6 kinase A1)
- RPS6KA5 (ribosomal protein S6 kinase A5)
- RPS6KB1 (ribosomal protein S6 kinase B1)
- SCN2A (sodium voltage-gated channel alpha subunit 2)
- SHC1 (SHC adaptor protein 1)
- SLC12A5 (solute carrier family 12 member 5)
- SLC1A2 (solute carrier family 1 member 2)
- SNAP25 (synaptosome associated protein 25)
- SNAPIN (SNAP associated protein)
- SNPH (syntaphilin)
- SYN1 (synapsin I)
- SYT12 (synaptotagmin 12)
- SYT4 (synaptotagmin 4)
- TAOK2 (TAO kinase 2)
- TEK (TEK receptor tyrosine kinase)
- TH (tyrosine hydroxylase)
- TLN1 (talin 1)
- TNNI3 (troponin I3, cardiac type)
- TP53 (tumor protein p53)
- TRPV1 (transient receptor potential cation channel subfamily V member 1)
- USP7 (ubiquitin specific peptidase 7)
- VAMP2 (vesicle associated membrane protein 2)
- VASP (vasodilator stimulated phosphoprotein)
- WWOX (WW domain containing oxidoreductase)
